Gene list: TG(16:1(9Z)/20:3n6/18:3(9Z,12Z,15Z))
Species: Homo sapiens
Database: Harmonizome dataset HMDB Metabolites of Enzymes
Link: http://www.hmdb.ca/metabolites/HMDB48824
Set type: metabolite
Association: protein-metabolite associations by manual literature curation
Measurement: association by literature curation

Genes (34):
APOA1, APOA4, APOA5, APOB, APOC3, APOE, CD36, CEL, CES1, CETP, CPT1A, CPT1B, CPT2, DGAT1, DGAT2, LIPA, LIPC, LIPE, LIPF, LIPG, LPL, MGLL, MOGAT1, MOGAT2, MOGAT3,
MTTP, P4HB, PLB1, PNLIP, PNLIPRP1, PNLIPRP2, PNPLA3, PNPLA4, SLC27A1
